Gene list: GOBP_DISRUPTION_OF_CELLULAR_ANATOMICAL_STRUCTURE_IN_ANOTHER_ORGANISM
Species: Mus musculus
Database: MSigDB 2026.2.Mm, GO biological process
Description: disruption of cellular anatomical structure in another organism
Exact source: GO:0140975

Members (19):
Defa2, Defa22, Defa20, Defa25, Defa28, Defa31, Defa23, Defa41, Defa30, Defa35, Defa3, Defa40, Defa26, Defa21, Defa17, Defa24, Defa5, Defa29, Defa34
